GO term: juxtaglomerular apparatus development
Species: Rattus norvegicus
Database: Gene Ontology annotations
Description: The process whose specific outcome is the progression of the juxtaglomerular apparatus over time, from its formation to the mature structure. The juxtaglomerular apparatus is an anatomical structure that lies adjacent to the glomerulus and regulates kidney function.
Identifier: GO:0072051
Parent terms: is a animal gross anatomical part developmental process; part of kidney development
Child terms with annotated genes: macula densa development (1); metanephric juxtaglomerular apparatus development (1)
Aspect: biological process
Evidence codes: IEP expression pattern; ISO sequence orthology

Genes annotated directly (2):
- Ren (renin): involved in, IEP PMID:30645697
- Acta2 (actin alpha 2, smooth muscle): involved in, IEP PMID:30645697

Genes annotated directly: acts upstream of or within, ISO (4):
Mir125b1 Umod Mir330 Mir125b2

Further genes annotated to more specific terms (1):
Pou3f3
